# MCC13 (part 1 of 2)

Organism: Homo sapiens
Source: Harmonizome dataset COSMIC Cell Line Gene Mutation Profiles
Set type: cell line
Association: gene-cell line associations by mutation of gene in cell line
Measurement: gene mutation by data aggregation

cell line derived from -666 (Catalogue of Somatic Mutations In Cancer)

Genes (4107):
A1CF, A2ML1, AADAC, AADACL3, AADAT, AAK1, AANAT, AARSD1, AASS, ABCA1, ABCA10, ABCA12, ABCA13, ABCA4, ABCA5, ABCA6, ABCA8, ABCA9, ABCB10, ABCB4, ABCB7, ABCC10, ABCC11, ABCC12, ABCC2,
ABCC5, ABCC8, ABCC9, ABCD4, ABCG4, ABCG5, ABHD14B, ABHD16A, ABI3BP, ABL1, ABRA, ACACA, ACACB, ACAD10, ACAD11, ACAD9, ACAN, ACAP1, ACE2, ACER1, ACIN1, ACOT7, ACOT9, ACOX1, ACOXL,
ACSL4, ACSL6, ACSM2B, ACSM3, ACSM4, ACSM5, ACSS1, ACTA2, ACTC1, ACTL7B, ACTL9, ACTN2, ACTN4, ACTR3, ACTR5, ACTRT1, ACVR2B, ACY3, ADAD1, ADAD2, ADAM12, ADAM18, ADAM19, ADAM21, ADAM22,
ADAM29, ADAM30, ADAMTS1, ADAMTS12, ADAMTS13, ADAMTS16, ADAMTS18, ADAMTS20, ADAMTS5, ADAMTS6, ADAMTS9, ADAMTSL4, ADARB1, ADARB2, ADAT1, ADCY1, ADCY10, ADCY2, ADCY4, ADCY8, ADD2, ADD3, ADGB, ADGRB2, ADGRB3,
ADGRD1, ADGRE1, ADGRE2, ADGRE4P, ADGRF3, ADGRF4, ADGRF5, ADGRG1, ADGRG4, ADGRG6, ADGRL1, ADGRV1, ADIPOR1, ADM2, ADNP, ADORA1, ADPGK, ADRA1B, ADSS1, ADSS2, AEBP1, AFAP1, AFF2, AFG2A, AFG2B,
AFMID, AFP, AGAP2, AGAP3, AGBL1, AGBL4, AGFG1, AGL, AGO2, AGO3, AGPAT3, AGPAT4, AGRN, AGTR2, AHDC1, AHNAK, AHNAK2, AHRR, AIFM1, AIFM2, AIMP1, AJUBA, AK7, AK9, AKAP1,
AKAP4, AKAP8L, AKNA, AKR1B1, AKR1B15, AKR1D1, AKR7A2, ALAD, ALDH1L1, ALDH1L2, ALDH2, ALDH7A1, ALG9, ALK, ALMS1, ALOX12B, ALOX15, ALOXE3, ALPK1, ALPK3, ALS2, ALX1, AMD1, AMDHD2, AMER1,
AMER3, AMH, AMOT, AMOTL1, AMPD2, AMPD3, AMPH, AMY1C, AMY2B, ANAPC4, ANGEL2, ANGPT4, ANGPTL2, ANGPTL7, ANK1, ANK2, ANK3, ANKFY1, ANKLE1, ANKMY1, ANKRD1, ANKRD11, ANKRD13C-DT, ANKRD17, ANKRD18B,
ANKRD24, ANKRD28, ANKRD30B, ANKRD31, ANKRD35, ANKRD44, ANKRD45, ANKRD50, ANKRD6, ANKS1B, ANKS3, ANO5, ANO7, ANOS1, ANPEP, ANTXR1, ANXA6, ANXA7, ANXA9, AOC3, AOX1, AP2A1, AP3B1, AP3D1, AP4E1,
APAF1, APBA3, APBB1, APEX2, APLP1, APLP2, APMAP, APOA1, APOA4, APOB, APOBEC3B, APOBEC3G, APOBR, APOL2, APOOL, APPL1, APPL2, AQR, AR, ARAF, ARFGEF3, ARFIP2, ARG1, ARHGAP1, ARHGAP11B,
ARHGAP15, ARHGAP18, ARHGAP20, ARHGAP21, ARHGAP24, ARHGAP29, ARHGAP30, ARHGAP32, ARHGAP40, ARHGEF1, ARHGEF10, ARHGEF10L, ARHGEF12, ARHGEF37, ARHGEF40, ARHGEF5, ARHGEF6, ARHGEF7, ARID1A, ARID3C, ARL16, ARMC5, ARMC7, ARMC9, ARMCX1,
ARMCX2, ARMCX3, ARMCX4, ARPP21, ARR3, ARRB1, ARRDC5, ARSB, ARSK, ART3, ASAH1, ASAP3, ASB12, ASB15, ASB2, ASB4, ASB5, ASCC2, ASH1L, ASIC2, ASIC3, ASIC4, ASIC5, ASL, ASPG,
ASPHD1, ASPM, ASPN, ASTE1, ASTL, ASTN1, ASXL1, ASXL3, ASZ1, ATAD1, ATAD2, ATAD2B, ATAD3A, ATAD3B, ATAD5, ATF4, ATG10, ATG16L1, ATG2A, ATG2B, ATG9A, ATM, ATOSA, ATP10A, ATP10B,
ATP10D, ATP11C, ATP12A, ATP13A1, ATP13A2, ATP13A3, ATP13A4, ATP1A2, ATP1A3, ATP1A4, ATP1B1, ATP2B2, ATP2B3, ATP2B4, ATP2C2, ATP6AP1, ATP6AP1L, ATP6AP2, ATP6V0A4, ATP6V0D2, ATP6V1H, ATP7A, ATP7B, ATP8B3, ATR,
ATRN, ATRX, ATXN2L, AUNIP, AVPR2, AXDND1, AXIN1, AXL, AZGP1, AZI2, AZU1, B3GALNT2, B3GALT1, B3GAT2, B3GAT3, B3GNT7, B3GNT9, B4GALNT3, B4GALNT4, B4GALT6, BABAM1, BACE2, BAHCC1, BAHD1, BAIAP3,
BANK1, BAZ1A, BAZ2A, BBS1, BBS10, BBX, BCAN, BCL2L15, BCL6, BCL9L, BCO2, BCOR, BCORL1, BCR, BDH1, BEND4, BEND7, BEST2, BFSP1, BICC1, BICD1, BICD2, BICRA, BIRC6, BLTP1,
BLTP3A, BLTP3B, BLVRA, BMP15, BMPER, BMPR1B, BMPR2, BMS1, BNC1, BOD1L1, BOLL, BORCS5, BPI, BPIFB6, BPNT1, BPTF, BRCA2, BRD2, BRDT, BRINP2, BRPF1, BSG, BSN, BST2, BTBD8,
BTN2A1, BUD13, C1QB, C3, C5, C6, C7, C9, CA13, CA9, CAB39L, CABIN1, CABP5, CACNA1A, CACNA1B, CACNA1C, CACNA1D, CACNA1E, CACNA1F, CACNA1G, CACNA1H, CACNA1I, CACNA1S, CACNA2D4, CACNB4,
CACNG2, CACNG7, CAD, CADM3, CADPS, CADPS2, CAGE1, CALB1, CALCOCO2, CALML5, CALR3, CAMK1G, CAMK2B, CAMKK2, CAMKV, CAMSAP1, CAMTA1, CAMTA2, CANX, CAPN1, CAPN11, CAPN12, CAPN14, CAPN3, CAPN8,
CAPN9, CARD11, CARD6, CARMIL1, CARMIL2, CARMIL3, CASK, CASP1, CASP8, CASQ2, CASTOR1, CATSPERB, CATSPERT, CAVIN2, CBL, CBLIF, CBR1, CBX2, CBX4, CBX6, CC2D1A, CCAR2, CCDC102B, CCDC127, CCDC136,
CCDC14, CCDC144A, CCDC144BP, CCDC146, CCDC15, CCDC163, CCDC169, CCDC191, CCDC22, CCDC27, CCDC38, CCDC42, CCDC57, CCDC69, CCDC74A, CCDC77, CCDC80, CCDC88A, CCDC88C, CCDC9, CCL16, CCNB3, CCNL1, CCNYL1, CCSER1,
CCT6A, CCT8L2, CD1B, CD200R1, CD200R1L, CD207, CD274, CD276, CD300C, CD33, CD3E, CD40LG, CD53, CD5L, CD6, CD69, CD86, CD99L2, CDAN1, CDC23, CDC40, CDC42BPA, CDC42BPB, CDC45, CDC5L,
CDC7, CDCA5, CDCP1, CDH13, CDH16, CDH18, CDH19, CDH20, CDH22, CDH23, CDH24, CDH26, CDH5, CDH7, CDH8, CDHR2, CDHR5, CDK11A, CDK11B, CDK12, CDK13, CDK5RAP3, CDRT15L2, CDYL, CDYL2,
CEACAM19, CEACAM21, CEACAM5, CEACAM6, CEACAM7, CEBPA, CEBPE, CEBPZ, CECR2, CELSR1, CELSR2, CELSR3, CENPE, CENPF, CENPI, CEP128, CEP131, CEP164, CEP170, CEP170B, CEP192, CEP350, CEP63, CEP68, CEP85L,
CERT1, CES1, CES5A, CETP, CFAP263, CFAP43, CFAP46, CFAP57, CFAP65, CFAP70, CFHR2, CFHR4, CFL1, CFTR, CGA, CGB2, CGN, CHAF1A, CHCHD5, CHD3, CHD6, CHD7, CHD8, CHD9, CHFR,
CHL1, CHMP1A, CHPF2, CHRM2, CHRNA10, CHRNA2, CHRNA3, CHTOP, CIAO3, CIBAR2, CIDEB, CIITA, CILP, CIMAP1A, CIMAP1B, CIP2A, CISD1, CIT, CIZ1, CKAP5, CLASRP, CLCA2, CLCA4, CLCN1, CLCN3,
CLCN5, CLCN6, CLCNKA, CLDN20, CLDN22, CLDN4, CLDN8, CLEC16A, CLEC17A, CLEC4A, CLEC4F, CLGN, CLIC2, CLIC5, CLIP2, CLMN, CLPB, CLPS, CLPTM1L, CLPX, CLRN1, CLRN2, CLSPN, CLSTN3, CLTC,
CLU, CMBL, CMKLR1, CMTM5, CMTR1, CMTR2, CMYA5, CNBD1, CNDP1, CNGA2, CNGA3, CNGA4, CNKSR1, CNKSR2, CNNM1, CNOT1, CNOT4, CNOT6, CNR1, CNR2, CNST, CNTD1, CNTN2, CNTN3, CNTN5,
CNTN6, CNTNAP4, CNTNAP5, CNTRL, COBL, COBLL1, COG4, COG5, COG8, COL11A1, COL11A2, COL13A1, COL15A1, COL16A1, COL17A1, COL19A1, COL1A2, COL20A1, COL22A1, COL23A1, COL24A1, COL28A1, COL2A1, COL3A1, COL4A1,
COL4A2, COL4A3, COL4A4, COL4A5, COL5A1, COL5A2, COL5A3, COL6A2, COL6A3, COL6A5, COL6A6, COL7A1, COL8A1, COL9A1, COLEC11, COLGALT1, COMTD1, COPA, COPG1, COPS7B, COQ3, CORIN, CORO2A, COX10, COX18,
COX7B, CP, CPAMD8, CPN2, CPNE4, CPNE9, CPQ, CPS1, CPSF3, CPT1A, CPXCR1, CPZ, CR1, CR1L, CR2, CREB3L1, CREB3L3, CREB3L4, CRH, CRISP1, CRISP2, CRISP3, CRTAC1, CRTC1, CRY1,
CRYAA, CRYBB1, CRYBG2, CSAD, CSDE1, CSH2, CSMD1, CSMD2, CSMD3, CSNK1D, CSNK1G2, CST1, CTAGE1, CTAGE9, CTBP2, CTBS, CTCF, CTDP1, CTDSP2, CTNNA3, CTNND1, CTNND2, CTSD, CTSE, CTSH,
CTTNBP2, CTXN3, CUL2, CUL4A, CUL4B, CUX2, CWC22, CWC27, CWF19L1, CYFIP1, CYLC1, CYLD, CYP11A1, CYP11B1, CYP11B2, CYP1A1, CYP21A2, CYP2C8, CYP2C9, CYP2S1, CYP39A1, CYP4A22, CYP4V2, CYP4Z1, CYTH2,
D2HGDH, DAAM2, DAB2, DACT2, DACT3, DAG1, DAPK1, DAXX, DBF4B, DBH, DBT, DBX2, DCAF1, DCAF10, DCAF11, DCAF12L1, DCAF12L2, DCAF13, DCAF17, DCAF4L1, DCAF4L2, DCAF6, DCC, DCDC2, DCHS2,
DCLK2, DCLK3, DCN, DCP1B, DCP2, DCST1, DCTN1, DDHD2, DDI1, DDR2, DDX28, DDX47, DDX49, DDX60L, DEFB116, DEFB118, DEFB119, DELE1, DENND1B, DENND4C, DENND5A, DENND6A, DENND6B, DERL1, DGAT2L6,
DGKB, DGKG, DGKH, DGKI, DHCR7, DHDH, DHFR2, DHRS3, DHX29, DHX34, DHX36, DHX37, DHX57, DHX9, DIAPH1, DIAPH2, DIDO1, DIP2B, DIP2C, DIS3L, DISC1, DISP1, DISP3, DIXDC1, DKC1,
DKK2, DLAT, DLC1, DLD, DLEU1, DLG1, DLG3, DLG5, DLL1, DLL3, DLST, DMBT1, DMD, DMKN, DMP1, DMPK, DMRT3, DMTN, DMWD, DMXL1, DNA2, DNAAF4, DNAH1, DNAH10, DNAH11,
DNAH12, DNAH14, DNAH17, DNAH2, DNAH3, DNAH5, DNAH6, DNAH7, DNAH8, DNAH9, DNAI2, DNAJA3, DNAJC11, DNAJC13, DNAJC21, DNAJC27, DNALI1, DNASE1L2, DNHD1, DNM2, DNMT3A, DNMT3B, DOCK1, DOCK10, DOCK11,
DOCK3, DOCK4, DOCK6, DOCK7, DOCK9, DONSON, DOT1L, DPEP3, DPF1, DPH2, DPP3, DPP9, DPPA4, DPY19L4, DPYS, DPYSL2, DPYSL3, DRC5, DRC7, DRC9, DRG2, DRP2, DSC2, DSCAM, DSCAML1,
DSG4, DSPP, DST, DSTYK, DTNB, DTX3, DUOX1, DUOXA2, DUSP10, DUSP21, DUXA, DVL2, DYDC2, DYNC1H1, DYNC1I1, DYNC2H1, DYNC2LI1, DYRK2, DYRK4, DYSF, DZIP1L, EBF1, EBF3, EBF4, EBLN2,
EBPL, ECE1, ECE2, ECPAS, ECT2L, EDA, EDEM3, EEF2KMT, EFCAB5, EFCAB6, EFEMP2, EFHC2, EFL1, EFR3A, EFR3B, EFTUD2, EGFLAM, EGFR, EGR3, EHBP1, EHD1, EHHADH, EHMT2, EIF2AK1, EIF2AK3,
EIF2AK4, EIF2B5, EIF2D, EIF3F, EIF3I, EIF3L, EIF4A2, EIF4E1B, ELAPOR1, ELK1, ELN, ELOVL4, ELOVL7, ELP1, ELP2, EMB, EMC2, ENAM, ENC1, ENDOD1, ENDOU, ENG, ENO3, ENOSF1, ENOX2,
ENPEP, ENPP3, ENPP4, ENTPD8, ENTREP3, EP400, EPB41L1, EPB41L2, EPB41L3, EPB41L4B, EPG5, EPHA10, EPHA2, EPHA3, EPHA5, EPHA7, EPHB4, EPHB6, EPHX3, EPM2A, EPPK1, EPRS1, EPS8, EPS8L3, EPX,
ERBB4, ERBIN, ERC1, ERC2, ERCC6, ERCC8, EREG, ERICH1, ERN1, ERN2, ERVFRD-1, ESPN, ESPNL, ESR1, ESRP1, ESX1, ETS1, ETV1, EVC2, EVI5, EVI5L, EVL, EXD3, EXOC1, EXOC3L1,
EXTL1, EXTL3, EYS, EZH1, EZR, F11, F12, F13B, F2, F2RL2, F8, F9, FAAH2, FAM110C, FAM114A1, FAM114A2, FAM120C, FAM124A, FAM133A, FAM135B, FAM13A, FAM163B, FAM170A, FAM171B, FAM186B,
FAM187B, FAM199X, FAM221B, FAM234A, FAM234B, FAM47A, FAM47B, FAM47C, FAM76A, FAM78B, FAM9A, FAM9B, FAM9C, FANCB, FANCD2, FAP, FARP1, FARSA, FAS, FASLG, FASN, FASTKD2, FAT1, FAT2, FAT3,
FAT4, FBF1, FBL, FBLN1, FBLN2, FBLN5, FBN1, FBN3, FBP1, FBXL12, FBXL13, FBXL18, FBXL3, FBXL5, FBXL9P, FBXO10, FBXO15, FBXO16, FBXO24, FBXO31, FBXO40, FBXO43, FBXO46, FBXO7, FBXO9,
FBXW12, FBXW8, FBXW9, FCAMR, FCAR, FCER1A, FCER2, FCGBP, FCGR3B, FCHO1, FCN2, FCRL2, FCRL4, FCRL5, FCRL6, FCRLA, FDXACB1, FDXR, FER1L5, FER1L6, FERD3L, FERMT3, FES, FETUB, FGA,
FGB, FGD2, FGF13, FGF17, FGF2, FGF3, FGF5, FGFBP2, FGFR1, FGFR2, FGFR4, FGFRL1, FGG, FGGY, FGR, FHDC1, FHIP1A, FHIP2A, FHL5, FHOD3, FIBCD1, FILIP1, FKBP15, FKBP1C, FKRP,
FLG, FLG2, FLNA, FLNB, FLRT3, FLT3, FLT4, FMN1, FMN2, FMNL1, FMO3, FMO4, FMR1NB, FN1, FNDC1, FNDC4, FOLH1, FOLH1B, FOSL1, FOXM1, FOXN3, FOXN4, FOXRED2, FPGS, FRAS1,
FREM1, FREM2, FREM3, FRG2C, FRMPD3, FRMPD4, FRY, FRYL, FSCB, FSCN2, FSD2, FSIP2, FSTL4, FSTL5, FTCD, FTHL17, FTMT, FTO, FTSJ1, FUBP3, FUCA1, FUCA2, FXN, FYCO1, FZD8,
FZR1, GAA, GAB3, GABPB2, GABRA1, GABRA2, GABRA3, GABRB2, GABRG1, GABRG2, GABRQ, GABRR1, GABRR3, GAD2, GAL3ST4, GALC, GALNT15, GALNT16, GALNT17, GALNT6, GALNT8, GALNTL6, GAP43, GAPVD1, GARIN1B,
GARIN3, GASK1A, GATA1, GATAD2A, GATB, GATM, GBP1, GBP6, GCC2, GCM1, GCNA, GDA, GDF10, GDF5, GDF5-AS1, GDF6, GDF9, GDI2, GFI1B, GFM1, GFRA2, GFRAL, GGT5, GGT6, GGT7,
GIMAP4, GIMAP6, GIMAP7, GJA10, GJB1, GJB5, GLA, GLB1L2, GLB1L3, GLDC, GLE1, GLG1, GLI3, GLIPR1L1, GLIPR2, GLO1, GLOD5, GLRB, GLT1D1, GLUD2, GLUL, GLYATL1, GLYR1, GMIP, GMNC,
GMPPA, GMPS, GNB1L, GNL3L, GNPAT, GOLGA4, GOLGA6L6, GON4L, GORASP1, GOT1, GP2, GP5, GPA33, GPAT3, GPATCH3, GPC3, GPC4, GPC6, GPKOW, GPLD1, GPM6A, GPR149, GPR158, GPR162, GPR17,
GPR179, GPR25, GPR39, GPR4, GPR42, GPR50, GPR82, GPRASP1, GPRIN2, GPX3, GRAMD1A, GRAMD2A, GREB1L, GRHL1, GRHL2, GRIA2, GRIA3, GRIA4, GRID2, GRIK1, GRIK2, GRIK3, GRIK4, GRIN2A, GRIN3A,
GRIP2, GRIPAP1, GRK4, GRK6, GRM1, GRM3, GRM4, GRM5, GRM6, GRM7, GRM8, GRPR, GRSF1, GRWD1, GRXCR1, GSDMB, GSE1, GSG1, GSN, GSTO2, GTF2IRD1, GTF3A, GTF3C2, GTF3C5, GTPBP4,
GUCY1A2, GUCY1B1, GUCY2D, GUCY2F, GYG1, GYPA, GYS1, GYS2, H2AC12, H2BC15, H2BW2, H3C1, HAAO, HACL2, HAO1, HAPLN1, HAPLN4, HAS2, HAUS1, HAVCR2, HAX1, HBS1L, HCCS, HCFC1, HCLS1,
HCN2, HDAC4, HDAC6, HDHD3, HDLBP, HDX, HEATR4, HEATR5A, HEATR5B, HEATR6, HECA, HECTD1, HECW1, HECW2, HELQ, HELZ, HELZ2, HENMT1, HEPH, HERC1, HERC2, HERC3, HERPUD2, HES3, HEXA,
HEXIM2, HGF, HGFAC, HHIP, HHLA1, HIC1, HIC2, HIF1AN, HINT3, HIP1, HIVEP1, HJURP, HK1, HK2, HKDC1, HLCS, HMGXB4, HNF1A, HNMT, HNRNPC, HNRNPD, HNRNPH2, HNRNPU, HNRNPUL1, HNRNPUL2,
HOOK1, HOOK3, HOXA2, HOXA3, HP1BP3, HPRT1, HPS1, HPS3, HPS5, HRAS, HRC, HRG, HRH4, HRNR, HS3ST3B1, HS6ST2, HSD17B14, HSD17B4, HSD3B2, HSPA5, HSPG2, HTATSF1, HTR3E, HTR7, HTRA2,
HTRA4, HUWE1, HYDIN, IARS1, ICOSLG, IDH3G, IDS, IFIT1B, IFNA2, IFNA7, IFRD1, IFRD2, IFT140, IFT172, IFT57, IFT80, IFT88, IGBP1, IGF2R, IGFN1, IGLL1, IGSF1, IGSF10, IGSF3, IKBKE,
IKZF1, IL12RB2, IL13RA2, IL15, IL17RA, IL17REL, IL18RAP, IL1R2, IL1RAP, IL1RAPL1, IL1RAPL2, IL23R, IL33, IL36G, IL5RA, IL6R, ILDR2, ILF3, IMMP1L, INA, INCENP, ING1, INHBC, INMT, INO80,
INO80D, INPP4A, INPP5D, INPP5J, INPPL1, INSIG1, INSR, INSRR, INSYN2B, INTS3, INTS4, INTS5, INTS6L, INTS8, IP6K3, IPO13, IPO4, IPO8, IQCH, IQGAP1, IQGAP3, IQSEC1, IQSEC2, IQUB, IRAG1,
IRAG2, IRAK1, IRF3, IRF9, IRGC, ISLR2, ISM1, ITFG1, ITFG2, ITGA1, ITGA2B, ITGA6, ITGA9, ITGAD, ITGAE, ITGAM, ITGAV, ITGAX, ITGB1BP2, ITGB3, ITIH4, ITIH6, ITPKC, ITPR1, ITPR3,
ITSN2, IVL, IWS1, JAG2, JAK1, JAK3, JAKMIP1, JAM3, JAML, JMJD1C, JMJD7, JMJD7-PLA2G4B, JPH2, JPH4, JPT2, JUNB, KALRN, KANK1, KANK4, KANSL1, KANSL3, KAT2B, KAT5, KAZALD1, KBTBD8,
KCNA2, KCND1, KCNG1, KCNH1, KCNH2, KCNH7, KCNIP1, KCNIP2, KCNIP3, KCNJ11, KCNJ15, KCNJ16, KCNJ3, KCNK1, KCNK16, KCNK18, KCNK3, KCNK4, KCNK7, KCNMA1, KCNN1, KCNQ1, KCNQ2, KCNQ4, KCNQ5,
KCNT2, KCNV2, KCTD16, KCTD3, KCTD8, KDM1B, KDM4B, KDM5C, KDM6A, KDM7A, KDR, KEAP1, KEL, KHDC4, KHDRBS2, KIAA0319, KIAA0825, KIAA0930, KIAA1210, KIAA1328, KIAA1549, KIAA1586, KIF14, KIF16B, KIF17,
KIF18B, KIF19, KIF1A, KIF1B, KIF1C, KIF20B, KIF22, KIF26A, KIF26B, KIF2B, KIF3A, KIF4A, KIF4B, KIF5A, KIR2DL1, KIR2DL3, KIR2DS4, KIR3DL2, KIR3DX1, KIRREL1, KISS1, KIT, KLC4, KLF17, KLHDC3,
KLHDC7A, KLHL1, KLHL12, KLHL15, KLHL22, KLHL24, KLHL25, KLHL29, KLHL32, KLHL34, KLHL36, KLHL40, KLHL7, KLK1, KLK10, KLK3, KLK8, KLKB1, KLRC4, KMT2A, KMT2D, KMT5B, KNDC1, KNG1, KPNA6,
KPNA7, KPTN, KRI1, KRT1, KRT14, KRT15, KRT20, KRT25, KRT27, KRT36, KRT37, KRT5, KRT6A, KRT6C, KRT75, KRT78, KRT8, KRT86, KRT9, KRTAP10-6, KRTAP11-1, KRTAP27-1, KRTAP4-1, KRTAP4-2, KRTAP4-6,
KTI12, KYNU, L1CAM, L1TD1, L3MBTL3, LACTB, LAMA2, LAMA3, LAMA4, LAMA5, LAMB2, LAMB3, LAMC1, LAMC3, LAMTOR3, LANCL1, LANCL3, LARGE1, LARP1, LARP4B, LARP7, LARS1, LAS1L, LATS1, LATS2,
LBP, LCA5L, LCE2D, LCE3E, LCK, LCP2, LCT, LDHAL6A, LDHC, LDLRAD2, LECT2, LENG8, LEPR, LGALS12, LGI3, LGI4, LGR6, LHX1, LIG3, LIG4, LILRA1, LILRA2, LILRA3, LILRA4, LILRA5,
LILRA6, LILRB1, LILRB4, LIMCH1, LIMD1, LIME1, LIMS2, LIN7B, LINC00470, LINGO2, LIPH, LIPK, LMBRD2, LMOD2, LMTK1, LMTK3, LMX1A, LNPEP, LNPK, LOC390956, LONRF3, LOXHD1, LOXL2, LOXL4, LPA,
LPAR2, LPCAT1, LPIN1, LPIN2, LPIN3, LRCH3, LRCH4, LRFN1, LRFN4, LRFN5, LRIF1, LRIT1, LRIT2, LRP1B, LRP2, LRP3, LRP4, LRP5, LRP8, LRRC18, LRRC19, LRRC2, LRRC32, LRRC36, LRRC3C,
LRRC43, LRRC45, LRRC53, LRRC7, LRRC71, LRRC8A, LRRC8B, LRRFIP1, LRRIQ3, LRRIQ4, LRRK1, LRRK2, LSAMP, LSG1, LTA, LTBP2, LTN1, LTO1, LUZP1, LY75, LYAR, LYPD3, LYPLAL1, LYRM1, LYST,
LYZL4, LZTS1, MAB21L1, MACF1, MACROD2, MACROH2A1, MAD2L1BP, MAEA, MAEL, MAF1, MAG, MAGEB1, MAGEB16, MAGEB18, MAGEB3, MAGEB4, MAGEC1, MAGEC2, MAGEC3, MAGED2, MAGEE1, MAGI2, MAGIX, MAN1A2, MAN1C1,
MAN2A2, MAN2B1, MAN2C1, MANSC4, MAP1A, MAP1B, MAP2, MAP3K10, MAP3K21, MAP3K3, MAP3K5, MAP3K6, MAP4, MAP4K5, MAP6, MAP7D2, MAP7D3, MAPDA, MAPK9, MAPKAPK2, MAPKAPK3, MARCHF6, MARCKS, MARK3, MARVELD2,
MAS1L, MASP2, MAST4, MAT1A, MATN2, MATN4, MAVS, MBD2, MBD3, MBD5, MBL2, MBTPS2, MCAM, MCC, MCCC1, MCCC2, MCF2, MCF2L, MCM3AP, MCM8, MCM9, MCOLN3, MCRS1, MCTP1, MCTS1,
MCU, MDC1, MDGA2, MDH1B, MDN1, MDS2, MEAK7, MECOM, MECP2, MED12, MEF2C, MEGF11, MEGF8, MEI1, MEIS3, MELK, MELTF, MEN1, MEP1B, MEPE, MET, METAP1, METAP1D, METTL13, METTL16,
METTL2A, MEX3D, MFAP3L, MFAP4, MFGE8, MFHAS1, MFN1, MFN2, MFSD2A, MGA, MGAM, MGAT2, MGAT3, MIA2, MIB1, MICAL2, MICALL1, MICALL2, MID1, MID1IP1, MID2, MIDN, MIEF2, MIER2, MINAR1,
MINDY2, MINDY4, MINK1, MIPOL1, MITD1, MITF, MLEC, MLIP, MLLT3, MLST8, MLXIP, MME, MMP15, MMP16, MMP17, MMP24, MMP26, MMP27, MMP28, MMP3, MMP8, MMRN1, MNDA, MNT, MOCOS,
MOCS1, MORC1, MORF4L2, MOS, MOV10L1, MPEG1, MPHOSPH9, MPO, MPP3, MPRIP, MRC2, MRE11, MREG, MRGPRF, MRGPRX1, MROH1, MROH2B, MRPL15, MRPL23, MRPL27, MRPL43, MRPL9, MRPS18A, MRPS28, MRPS5
